Relations of Homo sapiens XYLT2 in curated interaction databases, through Pathway Commons

XYLT2 interacts with ADGRE5 (BioGRID) [PMID 33961781]; ATP5F1C (BioGRID) [PMID 33961781]; ATP5PF (BioGRID) [PMID 33961781]; B3GAT3 (BioGRID) [PMID 33961781]; B4GALT3 (IntAct/BioGRID) [PMID 26186194, 28514442, 33961781]; CAMK1D (IntAct/BioGRID) [PMID 26186194, 28514442]; CCL3 (BioGRID) [PMID 33961781]; CDK20 (IntAct/BioGRID) [PMID 27173435]; CLEC2D (IntAct/BioGRID) [PMID 28514442, 33961781]; DDX1 (IntAct/BioGRID) [PMID 27173435]; DLL3 (BioGRID) [PMID 33961781]; EDEM1 (BioGRID) [PMID 33961781]; FOXJ1 (IntAct/BioGRID) [PMID 27173435]; GPC1 (IntAct/BioGRID) [PMID 28514442, 33961781]; GPC3 (BioGRID) [PMID 33961781]; GPIHBP1 (BioGRID) [PMID 33961781]; GPR17 (BioGRID) [PMID 33961781]; HDAC1 (IntAct/BioGRID) [PMID 27173435]; HNRNPH1 (BioGRID) [PMID 26760575]; IDS (IntAct/BioGRID) [PMID 26186194, 28514442]; IFNGR2 (BioGRID) [PMID 33961781]; KCNMB3 (BioGRID) [PMID 33961781]; KDSR (BioGRID) [PMID 33961781]; LPAR1 (IntAct/BioGRID) [PMID 28514442]; LYPD4 (IntAct/BioGRID) [PMID 28514442, 33961781].
XYLT2 interacts with MFSD4A (BioGRID) [PMID 33961781]; MTA2 (IntAct/BioGRID) [PMID 27173435]; PBXIP1 (BioGRID) [PMID 33961781]; PDGFRA (BioGRID) [PMID 33961781]; PI15 (BioGRID) [PMID 33961781]; POMK (IntAct/BioGRID) [PMID 26186194, 28514442, 32707033, 33961781]; PRNP (BioGRID) [PMID 36543142]; PTOV1 (IntAct/BioGRID) [PMID 27173435]; PYHIN1 (BioGRID) [PMID 28077445]; RETREG3 (IntAct/BioGRID) [PMID 26186194, 28514442, 33961781]; RFX1 (IntAct/BioGRID) [PMID 27173435]; RFX3 (IntAct/BioGRID) [PMID 27173435]; RTCB (IntAct/BioGRID) [PMID 27173435]; SCGB2A2 (IntAct/BioGRID) [PMID 28514442]; SUN3 (BioGRID) [PMID 33961781]; TAF6L (IntAct/BioGRID) [PMID 27173435]; TAFAZZIN (IntAct/BioGRID) [PMID 26186194, 28514442, 33961781]; TBC1D32 (IntAct/BioGRID) [PMID 27173435]; TGOLN2 (BioGRID) [PMID 35696571]; TNFSF18 (BioGRID) [PMID 33961781]; TTYH1 (BioGRID) [PMID 33961781]; UST (IntAct/BioGRID) [PMID 28514442, 33961781].